Factor: vtd (verthandi)
Species: Drosophila melanogaster
Database: ChIP-Atlas target genes
Method: ChIP-seq peaks within 5 kb of the transcription start site, averaged over public experiments; at most 1,000 genes are listed

Genes ranked by mean peak score (999):
ORY, kl-5, CG12986, tun, CG8249, Gpa2, Ir20a, Obp18a, Cyp6a13, CG11357, CG42540, CG33777, mtgo, grh, psq, spag, DnaJ-60, CG42568, speck, Tak1, TM4SF, CG4882, CG6073, CG34130, CG34129,
CG31086, CG42579, upd2, kuz, B4, bab2, yellow-e3, yellow-e2, GILT1, Dpm3, PAN3, CG32486, sowah, His2B:CG33868, His2A:CG33865, His2A:CG33862, His2A:CG33850, His2A:CG33847, His2A:CG33844, His2A:CG33841, His2A:CG33838, His2A:CG33835, His2A:CG33832, EMC4, CG33170,
CG33169, CG13239, drongo, mbc, Nup98-96, Nup93-1, Clic, scyl, RNASEK, kraken, CG4291, CG13949, emc, RSG7, CG46306, CG13004, Dscam1, CG42663, CG43438, caps, 18w, mRpS6, Cip4, CG33514, CG11342,
santa-maria, Gr28b, Gr28a, His1:CG33852, His1:CG33807, His1:CG33864, His1:CG33849, His1:CG33846, His1:CG33843, His1:CG33840, His1:CG33837, His1:CG33813, His1:CG33804, His1:CG33801, His1:CG31617, RabGGTa, Ten-m, CG31815, dac, Nepl8, Ppa, Meltrin, stx, ras, Mlh1,
LRP1, CG14757, Tpr2, nAChRalpha7, kek5, spirit, CG12111, CG12065, Eip75B, Tpst, CG46311, CG32633, Pde11, Mef2, MFS10, CG32638, CG15717, srp, sotv, lbk, CG10731, nkd, spri, MESR3, IFT46,
Or46a, CG18011, CG12917, Gmap, CG43658, glec, shot, Socs36E, CG5783, CG17681, CG15155, cpo, aqz, IscU, CG8379, CG8369, CG32264, Atac2, Toll-7, rut, unc, CG15445, His4:CG33909, His4:CG33905, His4:CG33903,
His4:CG33901, His4:CG33889, His4:CG33887, His4:CG33885, His4:CG33883, His4:CG31611, His3:CG33866, His3:CG33863, His3:CG33860, His3:CG33857, His3:CG33854, His3:CG33851, His3:CG33848, His3:CG33845, His3:CG33842, His3:CG33839, His3:CG33836, His3:CG33833, His3:CG33815, His3:CG33812, His3:CG33809, His3:CG33806, His3:CG33803, His3:CG31613, His1:CG33831,
His1:CG33828, His1:CG33825, His1:CG33822, His1:CG33819, His1:CG33816, His1:CG33810, His3:CG33830, His3:CG33827, His3:CG33824, His3:CG33821, His3:CG33818, His2B:CG33904, His2B:CG33898, His2B:CG33896, His2B:CG33894, His2B:CG33892, His2B:CG33890, edl, Mid1, dlp, RecQ5, Abl, Mettl3, KrT95D, Spn28F,
Pvr, CG43057, CG14277, Cipc, CG1421, CG11629, rho, mld, CG13625, CG42674, bbg, CG32266, kibra, CG7530, Pits, N, wuc, heph, Jupiter, Dfd, Itgbn, CG42238, His2B:CG33910, His2B:CG33902, His2A:CG33808,
His2B:CG33908, His2B:CG33906, His2B:CG33900, His2B:CG33888, His2B:CG33886, His2B:CG33884, His2B:CG33882, His2B:CG33880, His2B:CG33878, His2B:CG33876, His2B:CG33874, His2B:CG33872, His2B:CG33870, rgn, Septin4, CG9676, CG4678, Zaf1, CG14711, CG14710, SNF4Agamma, CG6052, aux, Ssk, chn,
Samuel, CG14915, CG17145, eIF4EHP, Syx1A, CG18428, CG10694, trx, red, Mesh1, Cyt-c1L, hbs, CG43101, His1:CG33834, inaE, Or85f, FER, CtsB, amrt, pyd, tna, CG33798, CG6933, Lasp, Dab,
CG43954, upd1, CG6023, cid, cbc, arr, klar, Hipk, Cypl, BORCS6, Ziz, Obp28a, lectin-28C, TwdlE, CG14535, Eip63E, raskol, Wdr62, CG13970, cic, His4:CG33869, ocm, His4:CG33907, Prosap, Unc-76,
CG16903, mor, Hel89B, mRpS17, Nop60B, Snoo, CG6966, Hr39, CG31626, CG2003, mwh, LysD, LysB, CG9119, meep, CG3808, CG18135, Svil, CG4045, tai, ru, CG17698, ImpE2, CG7231, simj,
CG8003, CG32066, Adi1, REPTOR, ppk3, bw, CG31663, CG15358, vari, CG9328, His4:CG33881, His4:CG33879, His4:CG33877, smid, SMSr, Obp51a, Frl, CG6833, CG13484, cyc, Fibp, Deaf1, mub, ben, Ste12DOR,
Zdhhc8, BCL7-like, dnr1, CG4269, CG3927, zyd, Mzt1, CG32299, CG32298, RasGAP1, ast, Slc45-1, S, CG4476, Atg4a, Dys, SmydA-2, CG11883, ham, Ulp1, Mur18B, CG14195, Baldspot, rno, mri,
NitFhit, Dop1R2, bnl, bab1, CG31459, Neurl4, shn, klu, CG4025, CG15403, CG30015, His2A:CG33829, His2A:CG33826, His2A:CG33823, His2A:CG33820, His2A:CG33817, His2A:CG33814, His2A:CG31618, nudC, mew, comt, Su(z)2, CG9674, CG15742, Indy,
zfh1, cv-2, bisc, sdt, puc, Vps33B, MED28, Fur1, CG4553, smash, Klp98A, CG5646, CG13323, Btk, CG17544, Bcat, Mpcp2, CG43246, sno, REG, bun, CG14401, dally, ro, Tlk,
T48, CG5500, scrib, plum, betaTub60D, CG42327, CG8034, msn, dos, RpL8, InR, mam, Rala, gpp, Dmtn, pigs, APC7, His4:CG33899, His4:CG33897, His4:CG33895, His4:CG33893, His4:CG33891, trol, SREBP, Gyc76C,
CG42637, CG10809, Yp3, Rtc1, Pdcd4, CG32625, CG6891, CCKLR-17D3, DJ-1alpha, Galphai, CG43439, CG32388, SP, CG43147, CG42481, His2B:CG17949, nclb, Taf5, CG30016, egl, CG34105, CG13560, CG12491, CG11300, noc,
Agxt, CG42340, CG3918, CG3342, cDIP, RhoGAP71E, CG7656, RN-tre, mtTFB2, Mical, CG3909, CG11722, spartin, CG42268, Ae2, CG5004, CG31798, Arpc3B, pnt, RapGAP1, CG7017, CG13917, Tmep, CG33490, CG34253,
cib, brn, Xpac, Cmtr1, CG15375, hppy, RpLP2, CG9550, CG9547, CG31637, ap, CG6912, CG42788, CG17549, mirr, Jhbp5, Jhbp4, Ir67a, sd, CG9171, CG8509, scpr-C, RpL3, CG6693, CG6689,
CG17726, Sxl, CG4615, prage, siz, Dph5, CG6937, CG33107, CG33489, Swip-1, EMC5, ftz-f1, TER94, luna, Mob2, Set2, CG1998, CG12078, grn, Imp, CG13229, Polr3E, CG10584, eIF2Bepsilon, Ocrl,
CG11596, f, CG8915, CG8675, CG42854, out, opa, NFAT, aos, tio, Ent1, Dolk, mib1, jing, CG15025, trbd, dmt, LRR, Coq9, CG30496, CG13024, CG17746, spin, CG30095, Jon99Fii,
Synd, CG31223, Adss, RhoGAP19D, CG8312, pum, Mnr, CG1494, RhoGAP93B, CG7044, Tbc1d22, ken, Mtpbeta, Cpes, CG5569, CG5290, wol, Scgalpha, msi, cher, CG42779, CG34278, fru, Spn, CG32295,
Gss2, Gss1, zpg, ndl, axed, Rexo5, PGRP-LE, drn, sick, cmet, cana, Tsp42Ee, Tsp42Ed, Rbfox1, Nlg2, CG8861, CG16749, CG12951, AMPdeam, kat80, eas, Prosalpha4, CG15602, Tm1, CG45218,
Gadd45, CG15170, CG15169, CG7460, RhoGAP18B, Or67a, px, PNPase, Gprk2, CG5455, CG14238, CG14237, robo2, cno, Prosbeta2R2, CG1116, PolE1, Dyrk2, CG14947, obst-F, CG42833, Orct, Hers, Myo31DF, CG7384,
CG6094, zip, uzip, eEFSec, CG11788, CG10444, Acox57D-p, rgr, Lnpk, not, bora, MYPT-75D, Lk6, Hsp70Bbb, CG7840, kst, Drsl6, Drsl1, CG42329, CG14969, ZAP3, RhoU, Naxe, CG2972, r-l,
dmrt93B, CG7239, CG14005, EcR, TAF1C-like, MESK2, Fkbp14, CG46395, Sws1, Rad1, Cyp309a2, Tet, CG2691, shep, ND-15, CG11362, hang, AnxB11, ena, ImpL2, mRpL2, Ufd1, NaPi-III, FoxK, CG42673,
mRpL55, cdi, CG6040, ATPsynD, Adk3, CG31457, CG31365, CG17472, bocks, P58IPK, Mcr, Bsg, spen, Pus10, CG3436, CG33635, pad, Sulf1, SF2, Pdp1, Ugt316A1, Sfxn2, tinc, Odj, CG17801,
Alg1, tsh, Obp56f, Obp56e, CG8517, CG9143, raw, Polr2F, Cerk, CG34277, CG31542, CG15118, CG15111, CG32816, ush, Sfp38D, CG31680, CG17470, Burs, Psc, Jhe, robl37BC, RpL30, Rbsn-5, Piezo,
PAPLA1, CARPB, Acbp1, Cyp309a1, Gug, Dad, BTBD9, Atg8a, mim, Cyp6u1, CheB42c, Ufsp1, tara, ps, sgl, cnc, Mis12, CG9953, CG10064, bin3, CenG1A, CG15211, rols, Prp3, Mi-2,
unc-119, wg, Fhos, Orp8, Pde9, Coq8, CG4362, CG32650, CG32457, THADA, CG42300, CG12863, Ac13E, spg, Apc, tomboy40, disco-r, crc, Mondo, CG46314, PRAS40, Pepck2, udd, Cul4, nrm,
Vha36-2, Cam, mthl1, SNRPG, RpS19a, Rok, pkaap, crp, Sfp70A4, brat, alt, CG7655, step, CG1416, snRNP-U1-70K, Sumo, CG10581, esc, CG45011, aus, crol, fzo, firl, Unc-115a, Rab3-GAP,
CG18545, Sqor, CG12592, Rab9D, Pex7, Arr2, CG32369, Tango5, CG6983, CG12426, muc, witty, shps, Sap-r, Cyp4c3, CG6356, aop, mTerf3, CG5104, BNIP3, CG9932, CG1812, Shmt, CG3726, Ets97D,
CG46339, alpha-Man-Ia, Glut4EF, nmo, Pop4, HP4, CG8209, CG8042, osk, CG32305, CG32301, Sik3, CG44435, CG44434, CG44433, CG42855, CG3168, CG5151, foxo, Hsp70Ba, btn, Efa6, Sdc, Sara, oc,
Ptp10D, wuho, smg, mldr, Top3beta, Rpt4, CG5087, CG42354, CG11700, Eaat2, pav, CG31886, Pect, CG16972, form3, Cpr65Ec, Men, mRpL13, Eip78C, CG10602, CG7394, CG46412, CG33267, CG2059, CG1677,
Tango8, Sap130, CG6621, Atg1, CG5608, chk, Maf1, CG45092, sdk, CG44439, CG14760, gish, c12.2, c12.1, CG12290, bol, tou, E5, Dhpr, lace, TP53INP, inv, nub, Egm, Src64B,
JYalpha, HDAC1, sgg, mei-S332, cindr, Vrp1, GM130, CG32110, CG18371, CG31406, Trs23, PrBP, Hnf4, CkIalpha, fng, Sym, Rip11, Nup35, Madm, Hou, RpL17, Lmpt, Tis11, Ip6k, p47,
CG11141, CG11127, colt, Taf10, HINT1, CG15399, Men-b, Lap1, CG6051, CG12853, Agps, pelo, hoip, Pka-C1, CG31710, mtd, Med, CycG, Tsp39D, Lsd-2, CG14589, spn-A, Rpp14a, CG7950, tws,
TAF1B, LysP, Invadolysin, CG42759, sba, Ndc1, CG31141, CG13601, Map205, dnc, RpL14, Nelf-E, CG6282, CG5989, vas, solo, ck, TfIIS, CG33679, Oatp74D, CG6333, fog, Mkp3, mEFG1
